peptide antigen binding
Canis lupus familiaris, Gene Ontology annotations

Binding to an antigen peptide.

Identifier: GO:0042605
Parent terms: is a antigen binding; is a peptide binding
Aspect: molecular function
Evidence codes: IBA biological aspect of ancestor; IEA electronic annotation

Genes annotated directly: enables, IBA; IEA (8):
A0A8I3NRG2 A0A8I3PDV2 A0A8I3PIL1 DLA-12 DLA-79 DLA88 P18466 TRAV29DV5

Genes annotated directly: enables, IEA (10):
TAP2, LOC119876868, A0A8I3MZ69, TAPBP, TRAV24, MAML1, A0A8I3RZ11, DHCR24, A0A8I3MYZ0, A0A8I3MJ53

Genes annotated directly: enables, IBA (14):
- A0A8I3QCF9
- A0A8I3PTF6
- HLA-DMB
- A0A8I3Q620
- A0A8I3P4A1
- A0A8I3P6S7
- HLA-DOA
- A0A8I3PB96
- DLA-DRB1 (MHC class II DLA DRB1 beta chain)
- HLA-DMA
- HLA-DQB2
- A0A8I3QZI7
- B2M (beta-2-microglobulin)
- DLA-DQA1 (major histocompatibility complex, class II, DQ alpha 1)
